Transcription factor: Mecp2 (methyl CpG binding protein 2)
Organism: Mus musculus
Source: TFLink, small- and large-scale evidence (part 3 of 3)

Targets, continued:
Tac1, Chrnd, Dbp, Ankfn1, Mysm1, Mitf, Nsg2, Mcts2, Fyb1, Morn3, Them4, Spint1, Bend5, Pter, Glrx2, Gm13199, Pdgfrl, Sdcbp2, Rbm20, Ctnnd1, Gmppa, Tbc1d14, Fam171a2, Siglec5, Or1j16,
Tspear, Inpp5a, Fkbp5, Tmem263, Ndrg4, Hus1, Ldhal6b, Tmem8b, Kcnh7, Gm7361, Klk8, 4933402N03Rik, Gpr61, Lhx2, Pgbd5, Pard3, Defb34, Capn3, Ptprf, Zfp593os, Gpr171, Hspa1l, Lrpprc, Ap3s1, Lyrm1,
Wfdc10, Plekhg1, Srrd, Fgfr4, Tex13a, Notch4, A230072I06Rik, Tdrd5, Mb, Clca4a, Osbpl5, Shbg, Sgsm2, Zfc3h1, Rtkn2, Uba2, Stk32a, Rpn2, Alox8, Atat1, Fpgs, Ttc29, Prm2, Pprc1, Six4,
Ap2a1, Crtc3, Chi3l1, Rapgef6, A130057D12Rik, Ly6d, Map4k1, Fam162a, Kif5c, Wnt9a, Mme, Slc25a24, Amz2, Anapc16, Ovol2, Ndufb2, Ranbp1, Bmpr1b, Optn, Myom3, Shisa2, Wdfy1, Cacnb4, Mta1, Rfx4,
Gm20547, Pkn1, Zfp287, Ski, Pdyn, Arhgef18, Pkia, Pate3, St13, Pxylp1, Lhx9, Hmcn1, Arhgef15, Tpm3-rs7, A030005K14Rik, Tbcb, Adamts1, Asb10, Adgrl1, Prrt4, Tapbp, Creld1, Glis3, Glmp, Gpr19,
Noto, Slc39a8, Coq6, Coq10b, Arhgap27, Itga8, Slc38a10, Prpf3, Srd5a2, Gm4707, Ptpru, Gpr153, Rgs4, Cinp, Fgf2, Adcy1, Mpi, Zbtb8os, Hormad1, Dennd2a, Gde1, Dgkg, Gipc2, Cst11, Aifm2,
Fgf14, Zyg11a, Mark2, Vill, Ribc2, Rwdd4a, Sdccag8, Emx2, Fkbp14, Lypd5, Fhl2, Cope, Zfp946, Tmem196, Drg2, Krt72, Or4c100, Wdr83, Gck, Dcc, Arhgap22, Tfrc, Cd276, Dhps, Oog4,
Cmklr2, Gm57858, Anxa4, Ido1, C9, Cnot11, Prok2, Gng7, Tmsb10, Tmem129, Serpina1e, L3mbtl1, Jade1, Aldh16a1, Tti1, Habp2, Dmp1, Cacng3, Ccdc33, Ddost, Cimap1c, Npffr2, Tm6sf1, Eno2, Dffa,
Llgl2, Mboat7, Hip1, Adam12, Nsa2, Frs3, Dnai4, Npas1, Sprn, C2cd3, Rasgrp2, Efemp2, Grap, Lrrc66, Rora, Fndc3a, Cntrl, Ipo9, Zswim2, Dnajc21, Gal3st3, Kcng4, Crybb3, Or51e1, Vwa5a,
Nub1, Sptbn1, Scn8a, Echdc2, Nisch, Kcnc2, Cd22, Ephb6, Shisa7, Mcoln2, H2ac8, Vgll4, Aifm3, Dynll2, Reep2, Nr5a2, Etnppl, Cypt4, Plin4, Adcy3, Agl, Plce1, Rab31, Large2, Dlgap4,
Zfp385c, Dazl, Elavl4, Otud4, Ptx4, Glrb, Zfp672, Ninj2, Sec22a, Slc2a3, Cyp2w1, Parvb, Hyou1, Susd3, Alg9, Mroh2a, Nucks1, Srsf11, Atp8b5, L3hypdh, Plppr5, Or2z9, Fkbp9, Or55b3, Fam89a,
Lonrf2, Arrb1, Nol4, Podn, Tspan1, Ets2, Gm1123, Slc23a3, Meaf6, Nwd1, Eps8, Znrf1, Lrrc37, Tiam1, Uap1l1, Espnl, Auh, Rimbp2, Krtap28-13, Adam1b, Spdya, Adam23, Or5ac20, Gstm6, Ffar4,
Sox5, Ybx2, Eif4e2, Lrrc30, Ulk1, Igsf10, Tet2, Traj9, Ncam2, H60b, Igflr1, Rpl35, Piwil1, Casp8ap2, Cat, Crispld2, Osbpl8, Btg3, Cdr2, Neurod1, Grin2b, Synj2, Iqschfp, Slc25a25, Pipox,
Gm17387, Samm50, Rufy1, Ccdc47, Prss35, Ccnb1, Arhgap44, Rptor, Dus4l, Herc3, Cep89, Gm17455, Apol7a, Arx, Ppp1r15a, Ccp110, Dcakd, Rgs20, S100a11, Rbbp6, Ctxn2, Hps5, Ghsr, Rpl39l, A930002H24Rik,
Lamc2, Rras, Chadl, Gin1, Pde4a, Krtap31-2, Sh3tc1, Tec, Tcea2, Lhx3, Rbm44, P3h4, Idh3b, Abcg4, Ss18l1, Fsip2, Bcl2l10, Arhgef10, 1700019A02Rik, Ifna11, S100a14, Traf7, Vwa2, Cyfip2, Gpt2,
Or2t43, Osbpl7, Dhx37, Svs3a, Defb39, Hsd11b2, Tigit, Lat2, Arsi, Spata31d1d, Slc25a2, Slc39a2, Sec31b, Pold2, Pepd, Fmo4, Scml2, Nfx1, Lypd11, Ric1, Ercc4, Wdr43, Fam187b, Polr3b, Ift54,
Cpne9, Tmem45a, Cadps, Acox3, Lpar1, Rwdd1, Dbpht2, Tspan8, Ano7, Zbtb7a, Scpep1, A730071L15Rik, Jag1, Ube2d1, Dpyd, Galnt15, Guca1a, Lmo4, Spata19, Tm4sf19, Ugt2b34, Lrrc49, Ccl24, Gm826, Syt5,
Sct, S1pr5, Adamts17, Usp1, Gad2, Zfp523, Nhlrc3, Pdlim4, Vwa5b1, Rusf1, Nup214, Phip, Or10a3, Npffr1, Tex101, Pde10a, Tmc8, Rfc3, Sart3, Hsph1, Drc11, Sphk1, Myo1h, Dgke, Abt1,
Slc4a2, Hsd3b7, Wdr1, Ptchd1as, Rasal3, Tac2, Zfp641, Poln, Rhoj, Ttf2, Sbf2, Zfp592, Mks1, Krt5, Hap1, Mmp17, Cntnap2, Kcnip4, Mat1a, Smarcd3, Il7, Plin1, Mknk1, A730049H05Rik, Bcan,
Hyal2, Tcf24, Glra3, Wdr62, Spata32, Dffb, Htr2c, Spryd3, Hdac7, Gm6871, Flrt3, Accs, Myoz3, Gm10577, Ugdh, Rinl, Cnbd2, Tmem135, Foxi3, Ccbe1, Eif2b1, Cenpv, Kcnj12, Acy3, Otub2,
Ahdc1, Ccrl2, Scgn, Riiad1, Fgd2, Fuom, Nexn, Exoc3l4, Snx30, Usp36, Mcm3, Lgals8, Cfap69, Plekhg5, Capn10, Gucy2d, Duoxa1, 1700102P08Rik, Pir, Mbnl1, Ikbke, Cep95, Dennd5a, Zfp976, Iqgap3,
Atp13a2, Tchhl1, Shld2, Elmo2, H1f3, Sorl1, Chst8, Iqce, Osbpl10, B3glct, Rab4b, Cdkl1, Ackr4, Ly6l, Prkcd, Grm7, Sh3d19, Cfap65, Zbtb38, Sbsn, Adck2, Tmc4, Acp3, Rhebl1, Rigi,
Tgfbr1, Ncf2, Mlh1, Trh, Cox15, Grid1, Alkal1, Kif1b, Grhl2, Sack1d, Myo7a, I0C0044D17Rik, Gcgr, Ighv1-62-1, Lcat, Cfap74, Ube2e3, Adamts19, Zcchc13, Vsig10, Cfap144, Olfml1, Napa, Vip, Sox4,
Eno3, B3gnt6, Sos2, Etl4, Map2k1, Lrrc39, Snap91, Obox7, Cpxm2, Mrpl47, Cdc42se1, Camk2d, Cep44, Chl1, Dmxl1, Kctd13, Sgpp2, Krtap5-3, Dnai1, Zeb1, Pkhd1, Nrn1l, Ambra1, Pds5a, Foxa2,
Pdcd5, Tnni1, Sun1, Rbks, Ifitm5, Ciart, Kctd9, Hoxc10, Eef1akmt4, Snrpf, Phldb1, Rab36, Tmem72, Nell1, Wfdc15a, Pou6f1, Rgsl1, Sqor, P4ha3, Telo2, Tbc1d13, Pex5l, Tango2, BC035947, Cdk8,
Amotl2, Msmb, Mrps27, Kcnc1, Dnajc16, Mga, Tgfb2, Acin1, Cep57l1, Alpk2, Mdn1, H13, Mybpc3, H2-M5, Alox5, Igkj2, F2rl1, Aox4, Fhl1, Gm10271, Cacna2d1, Rab30, Or2ab1, Tbcd, Agbl5,
Zmiz1, Cxcr2, Fkbp4, Marchf11, Ctnna2, Zmat4, Acaa1a, Flvcr1, Kdm4b, Spout1, Uros, Pax7, Ctcf, Dipk2b, Tatdn2, Rpp40, Msh3, Celf1, Nnmt, Kdm1a, Kcnip3, Sell, Cxcr5, Tpx2, Pcdh10,
Gdf15, Ankdd1b, Wnt1, Zdbf2, Sall4, Ascl4, Tulp3, Zfp366, Trbj2-5, Acta1, Siglece, Hoxb5, 2010315B03Rik, Zfp384, Naaa, Clhc1, Chmp4b, Hibch, Zfp82, Crim1, Zfp114, Rnf216, Gpr15lg, Ntf3, Ccdc63,
Metap1, Slc7a11, Dhrs4, Snd1, Tns1, Prmt9, Hecw2, Mroh4, Raph1, Slc6a18, Nlrc3, Entr1, Tcl1, Nr3c2, Prox2, Lrit3, Sema3e, Neurl1a, Trim15, Gna11, Sardh, Or1d2, Nrn1, Epm2a, Ggta1,
Exoc3l2, Trub2, Saal1, Ccdc85a, Nck1, Spsb4, Stk11, Fkbp15, Boll, Faiml, Vegfa, Gpc6, Serpind1, Col25a1, Dgcr6, Thsd4, Zer1, Sigmar1, Traf2, Iqgap1, Vil1, Sub1, Med18, Sft2d1, Plppr4,
Tmem144, Plpp4, Plekhh3, Trgv4, Prr5, Nprl2, Cacng1, Cldn15, Tspan5, Tmem120a, Focad, Slit3, Pnliprp2, Klf3, Stk40, Btbd2, Txn2, Ccdc179, Pfkm, Phf21a, Mal, Btbd3, Polr1e, Lrp1, Pank2,
Esyt2, Lpin2, Garnl3, Tex44, Nubpl, Tbce, Lyve1, Rreb1, Tspoap1, Slc16a6, Pdpk1, Mad2l1, Hbb-bh1, Mavs, Klk1, Polr2e, Akp3, Stxbp5, Adra1a, Kcnh8, Spns2, Ccsap, Peds1, Pabpc1l, Zfp951,
Itgam, Shisa6, Ccdc181, Tgif1, Plet1, Kif2b, Cstad, Dhrs3, Abtb2, Bpifa1, Cetn1, Traj59, Ldb3, Wnt5b, Zscan2, Apeh, Mettl9, Katnal2, Slc26a10, Hypk, Zfp704, Ufm1, Slc1a7, Ulbp1, Ighv1-84,
Magohb, Clip3, Gm128, Snta1, Grem1, Gm525, Nae1, Tbx4, Synrg, Cpsf4l, Rps5, Foxm1, Cyp2t4, Sgcb, Zfp930, Riox2, Spata6, Liat1, Adamtsl5, Pogz, Sema4f, Wdr35, Ppp1r3f, Acp4, Csf2rb2,
Ccdc73, Pdp1, Srebf1, Tmem132b, Pasd1, Klk1b3, Ech1, Pcyt2, Ganc, Efhd1, Gm28036, Por, Dynlt5, Nckipsd, Mier1, 4921504E06Rik, Hoxb13, Tox2, Rd3l, Scarb1, Ppp1r17, Ube2f, Aida, Ubtd2, Atp6v0e2,
Syce1l, Plekhg2, Ca10, Zfp354b, Mcc, Adamts9, Prdm9, Letm1, Rhoh, Chrnb3, Thbs3, Tm9sf1, Rcan2, Fam13c, Ift122, Homer2, Tead2, Bcl2, Tle2, Setd1b, Sema6a, Rabgap1l, Bok, Or13e8, Ap3m1,
Nxpe4, Nfkbil1, Spice1, Exosc3, Eogt, Inpp5b, Gm5414, Zfp169, Ppp1r14d, Gm8237, Tox3, Ern2, Mkln1, Gm10803, Zcchc18, Mc3r, Tcaf2, 1700029H14Rik, Slc6a9, Bmp10, Tanc2, Uchl1, Socs2, Serac1, Cacna2d2,
Mettl1, Zgrf1, Yju2b, Sp140l2, Fancd2, Col20a1, Scgb2b27, Rbsn, Stau2, Tmem120b, Usp2, Vwce, Ang, Kcna6, Shank3, Syne1, Ppfia1, Mmp20, Gm10203, Katnip, Ndufa10, Als2cl, Tpm3, Cc2d1b, Bpifb4,
Bscl2, Dnpep, Gprc5a, Wwtr1, Syt15, Abcf3, Eif3f, Ldlrad1, Lrp6, Atf3, Mttp, Fbrs, Tspan18, Mgp, Kirrel1, Slfn5, Itgad, Fryl, Xlr5c, Ppp1r3c, Pacsin1, Nlk, Anxa3, Bmp7, Spmap2l,
Vsig10l2, Gm49342, Ppp1r26, Nceh1, Pla2g4b, Mecr, Vma12, Traf3, Dnm1, Tnfsf11, Higd1c, Mrgprf, Cfd, Oxct1, Bhmt, Anxa2, Trappc13, Vmn1r191, St6galnac6, Rubcn, Ptpn22, Nr1d2, Peg3, Rnf225, Lrrc15,
Cwc25, Sh3pxd2b, Grm1, Sf3a1, Adamts13, Elp5, Entpd7, Hpca, Azi2, Pacrg, Irx1, Kansl3, Rapgef4, Vangl1, Adam9, Ulbp3, Slc35e1, Fam3c, Cyp4f18, Ctdspl2, Ccdc141, Bst1, Celsr2, Gmps, Ceacam19,
Med13l, B9d1, Kcnk2, Hivep3, Ankrd69, Lamp5, Rxrb, Tnfaip8, Pla2r1, Gimap5, Amigo3, Igfbp5, Or51i2, Sgsh, Ypel1, Zfp536, Fbxl7, Cdsn, Airim, Btbd18, Foxp4, Zic1, Ccdc50, Smad2, Mlph,
Traj7, Serpina1a, Ecscr, Wnt10a, Mapkapk5, Lta, Adig, Stk32b, Apol8, Nol3, Paip1, Ddx10, Tarbp1, Atp2a1, Acaca, Il27, Nme8, Hnrnpdl, Zgpat, Trp53bp1, Sympk, Fcho1, Nsun2, Gpr88, Ccdc150,
Pum1, Pikfyve, Hmgn1, Ccl22, Myh7, Chrng, Rapgef1, Cmtm2b, Ms4a4c, Ighv1-15, Wdfy4, Exosc1, Exosc2, Krtap4-24, Cdc6, Mtfmt, Sprr2k, Grm8, Eprs1, Mgat1, Dnajc1, Homez, Sp2, Klhl22, Garin3,
Tlcd4, Eif5, Rsph6a, 4930518I15Rik, Trank1, Tgfbr3, Ranbp3l, Csrp1, H2ac13, Ptov1, Dock10, Il19, Plag1, Vps4b, Gucy2e, Ddx19b, Fbn1, Mrm1, Phox2a, Ptprj, Trim13, Spata31d1e, Cox7c, Kat14, Cdk17,
Ap5m1, Lama5, Dmbx1, F13a1, Srcap, Ankrd44, Ddx31, Kmt2a, Ica1, Gnl1, Slc7a10, Pcyox1, Elapor1, Adgra1, Gpr20, Lrrc9, Trmt13, Cd226, Gcnt2, Miox, Ndufs1, Rasgrp1, Prss52, Il2ra, Oma1,
Hoxc5, Mvb12b, Prc1, Usp4, Smarcd2, Myo1g, Sec16a, Nxf1, Cldn5, Ipo11, Tenm4, Smpx, Rad18, Crygn, Cap2, Creb3l3, Cfap44, Patj, Lyrm2, Hlcs, Dpysl3, Nsl1, Mrps24, Hmbs, Slc9a2,
Prss16, Gm14180, Lhx5, Rasa2, Pakap, Zkscan16, Krt222, Ccl2, Siglech, Gm11214, Zbtb49, Ppfia4, Aox3, Ptgis, Tfam, Chd3, Dab2ip, Cxcl3, Pom121l12, Rc3h1, Snrpa, Trmt1, Eif5b, Grip2, Dct,
Usp16, Rho, Atp1a1, Rec8, Gng8, Enah, Tradd, Relch, Atp2b2, Atp10b, Per1, Hhex, Dlgap2, Prrc2c, Ap3b1, Atp8a1, Eef1d, Glb1l, Zfp335, Acp6, Add1, Aplnr, Cd37, Odr4, Stt3a,
Kdm5b, Cwc22, Npas4, Gorasp2, Atg7, Sptssb, Wee2, Ubqln5, Phxr2, Arhgap23, Spdef, Ttll12, Pcdhgc4, Vps26a, Rabl3, Nup42, Ecm1, Map2k7, Zfp985, Sh3gl2, Isx, Cmtr2, Rhbdl2, Axin2, Necab1,
Wnk2, Tldc2, Lama4, Adap1, Tmem270, Camkk2, Gm11627, Cpa6, Rev1, Plcd1, Gpr137c, Myo1b, Ccne1, Bcl6, Sgk2, Sv2b, Rdh9, H2-T13, Gm21083, Slc22a15, Prokr2, Heg1, Tspan12, Crlf2, Aoc1,
Rgs10, Rtl1, Abca16, Lhfpl3, Rftn2, Strc, Bex2, Dmrt2, Ncor2, Cpeb2, Megf11, Fndc10, Sh2d3c, Adam15, Slc8a3, Ajap1, A530016L24Rik, Igfbp4, Map7d3, Actl6a, Mphosph9, Apol6, Nt5c1a, Cyyr1, Pask,
Tmem47, Tulp4, Gm17304, Or10v9, Adrb1, Itih3, Prom2, Lypla2, Ndufa7, 4930544L04Rik, Piwil4, Rassf2, Zan, C1qbp, Sobp, Slc22a23, Ralgapa2, Arid1b, Axdnd1, Klhl31, Sco1, Hsh2d, Alcam, Vps8, Chd5,
Npy4r, Gpr6, Kbtbd12, Hspd1, Knop1, Mkx, Peg10, 2810021J22Rik, Gm9, Slc66a2, Fbxl20, Itgb3, Dcun1d1, Nol8, Klra1, Greb1, Agpat3, Uimc1, Gm5108, Nat8f2, Hdac5, Bag6, Tmbim6, Trbv19, Rras2,
Camk1d, Ngb, Clec4b1, Spmip6, Bdh2, Nr2c2, Hbb-bh2, A730015C16Rik, Ankzf1, Nup54, Gm10401, Rcor2, Pigz, Tert, Uqcc1, Dbf4, Zbtb32, Pla2g2f, Hgfac, Rnase2a, Esyt1, Ndnf, Ankle2, Irag1, Gdpd1,
4930579F01Rik, Acacb, Wfdc6a, Fermt2, Gabarapl2, Mapkapk3, Mphosph8, Rilpl1, Dctn6, Tsku, Slc25a23, Mtg2, Mrpl15, Gja5, Gem, Glb1l2, Gpr12, Dnai2, Ftdc1, Flt3, Anxa6, Desi1, Mtarc2, Ccn5, Pak3,
Aebp1, Xlr5a, Adgrb2, Tmem94, Ankar, Bri3, Scfd2, Usp29, Gm3252, Mitd1, Twist1, Rbp7, Dpys, Stx16, Isca2, Prss32, Pitpnc1, Mlec, Or51k1, Dna2, Epn3, Map3k20, Stx8, Mfap5, Neb,
Elovl7, Rab23, Adamts8, Lin52, Tmem74b, Akap13, Lrrc57, Ppm1l, Mrps21, Cpsf6, Prxl2a, Trpd52l3, Msantd3, Vps50, Pafah1b1, Palmd, Slc29a4, Wfdc6b, Cct3, Ccdc190, S100a2, Plcd3, Ccdc169, Dgcr8, Grep1,
Snx1, Anks6, Hsdl2, P3h3, Kif28, Ipmk, Clec4f, Gnaq, Acsl6, Nr2c1, Atp12a, Tiam2, Sgca, Ifng, Apod, Chek1, Hacl1, Zfp964, Pdzk1ip1, Mast2, Mycbp2, Kcnq4, Wdsub1, Siah1a, Myo15b,
Acsbg1, Zfp362, Anapc7, Qtman, Tjp2, Fbxw9, Gldn, Slc8b1, Mpdz, Rab7, Lcn10, Gm2974, Mnmip1, Isl1, St6gal2, Mageb3, Cd200, Cdc123, Rundc3a, Rnft2, Ndn, Ttc14, Ak7, Ubap2l, Rag2,
St3gal5, Trbv23, Sh2d7, Ctrc, Prpf31, Rbm43, Col6a4, Slc9b1, Chit1, Fpgt, Mrpl2, Pbld2, Sv2c, Mcm8, Cav2, Pnpla8, Foxred1, Igsf6, Adcyap1r1, Card11, Cd59b, Psen1, Tmem165, Ackr3, Vps35l,
Bin1, Rbp4, Dennd2c, Mocs1, Ccz1, Dip2a, Dscc1, Stx5a, Mdfic2, Fign, Ccdc121rt3, Il15ra, Foxr1, Agk, Adamts2, Rnf207, Ceacam2, Tmsb15a, Dnajc7, 4930470P17Rik, Ube2e1, Trim44, Pgd, Gltpd2, Slc35b1,
Pm20d1, Cul7, Csf3r, Pi4ka, Ston1, Krt79, Cdca8, Rad23a, Pof1b, Traj19, Arhgap24, Rbp2, Treml4, 6430548M08Rik, F2rl3, Furin, Pmp2, Mfsd11, Nme4, Trbv14, Fxyd3, Mapk7, Hacd1, Palld, Shc3,
Dhx40, Sorbs2, Fgd4, Bpifb3, Prr30, Scel, Spmip2, Zbtb48, Rxfp1, Sv2a, Rsph10b, Cpne8, Wdr37, Tex264, Il12rb2, Neurod4, Irf9, Cabp5, Aldh2, Lce1h, Inka2, Mab21l1, Ginm1, Mov10l1, Lig1,
Nrep, Naip1, Zfp229, Scyl3, Rasgrp3, Sfrp2, Mxra8, Cbr4, Krt9, Hs3st5, Hcn1, Lratd1, Lmf1, Metap1d, Igsf3, Rpgrip1, Lmo3, Cdk18, Ahsa1, Efhc2, Zfp607b, Zfp111, Fut2b, LTO1, Fa2h,
Ppa1, Gpr45, Hnrnpul2, Prr19, P2ry14, Kbtbd6, Kalrn, Prss55, Dpf2, D5Ertd579e, Mylk2, Dgkh, Drd1, Krt73, Col12a1, Pnisr, Pde7b, Fgf23, Afdn, Atp5f1c, Tfap4, Zfp668, Tsga8, Gm10198, Clu,
Tbxas1, Hpgd, Fez1, Dmrta2, Mobp, Sdc3, Npepps, Rhbdl3, Il23a, Tha1, Jmjd1c, Thnsl2, Macroh2a1, Trgv1, Barx1, Otog, Ext2, Pid1, Epsti1, Rgcc, Rnf166, Cpa5, Trmu, Fam180a, Pms1,
Kcna4, Rdh7, H2-Q2, Ube2j2, Abcb8, Lefty2, Mettl27, Or5h19, Adarb1, Gm3739, Rsph14, Sec62, Zc3h14, Ncan, Slc30a3, Hspb3, Anks4b, Eif4g2, Cavin4, Hrct1, Ociad1, Pdia2, Hpcal4, Smchd1, Jpt1,
Tshz2, Pmel, Or6b3, Aqp1, Slc7a5, Acsf2, Csn1s2a, Rab9b, Golga7b, Mageb16, Or10ad1c, Apbb1, Txndc9, Krtap11-1, Dlg5, Cyb561, Ankrd61, Lrfn5, Pcdhac1, Slc35a2, Crbn, Spaca1, Fam135b, 1700001J03Rik, Cln3,
Nop56, Tmem247, Ctse, Asb8, A4galt, Per3, Tspo2, Lime1, Gcfc2, Ip6k2, Sftpc, Nfasc, Amt, Krtap1-3, Otud7a, Csnk2b, Psma2, 2410002F23Rik, Vasp, Loxl3, Gstm5, St6gal1, Pou6f2, Rrbp1, Slc52a3,
Adh5, Fat2, Traf6, Eif4g3, Pgm5, Mecp2, Eif3m, Ccdc158, Crtc2, Baiap2l1, Tiprl, Ankrd24, Plxna1, Mag, Mtss1, Huwe1, Cttnbp2, Vim, Sgo2b, Pus10, Trappc14, Bcas3, B4galt6, Spata46, Adcy4,
Prune1, Cst12, Slc35f4, Zfp59, Ptger1, Mrps35, Gpa33, Gng14, Tnip1, Slc35h1, Mmp21, Maml2, Plaat5, Arfgap1, Atxn7l3, Paxbp1, Pkn2, Yars2, Lmod3, Dcbld2, Frmd3, Rap1gap, Timm23, Robo4, Hdac1,
Diablo, Mog, Gnat2, Pou4f3, Igfbp6, Wac, Mmrn1, Rnpepl1, Eva1b, Cdc42ep5, Cacna1b, Dgkq, Rapgef5, Oaz3, Poc1a, Mab21l3, Arhgap21, Ffar2, Acvr1c, Ifngr1, Gabrq, Hycc2, Wdr45, Spata3, Pde4c,
Tmem201, Trmt9b, Pomc, Spmip8, Abca15, Clstn1, Slc12a4, Ncam1, Kars1, Tjap1, BC016579, Fsd1l, Hnrnpk, Gdnf, Neurl4, Arhgap18, Mtrf1, Fkbp6, Pcca, Gskip, Efna1, S100a4, Vmn1r51, Prkce, Stmnd1,
Gtf2ird2, Smarce1, Chrnb4, Ly6k, Lmod2, Elmo1, CN725425, Bmper, Flrt2, Rrm2, Hnrnpl, Eya4, Col6a1, Tctn1, Tm6sf2, Hs3st4, Rufy4, Tnfsf12, Ddx25, Dis3l2, Adam17, Hmx1, Myo10, Ccnd2, Gm19684,
Decr1, Fbf1, Maea, Dgki, Vwde, Cdh11, Trav3-1, Szt2, Myl9, Odf2, Khdrbs2, Stard3, Cimip2a, Cav1, Tagap, Wbp1l, Ifitm10, Fgfr2, Itgal, Ces5a, Rhoc, Sec14l2, Dixdc1, Slc12a2, Deup1,
Cdkl3, Atl3, Mgat4d, Csnk1a1, Fbn2, Iqank1, Socs7, Ppp1r13l, Fnbp4, Csnk2a1, Syna, Gnat1, Wdr77, Polr1g, Alox12e, Traj18, Nop58, Syce3, Crb3, Cox4i1, Mbp, Abcb1a, Myoz2, Radil, Abcc5,
Eeig1, Pcsk1n, Map2k3, Sez6l2, Chpf2, Sftpb, Mprip, H2ab3, Gm10295, Rnase2b, Pnkp, Trim39, Ktn1, Usb1, Apob, Prkag2, Glipr1l1, Stat5b, Gm10974, Slc20a1, Eci3, Grk1, Ak6, Ptprn, Alpk1,
Timm50, Ihh, Mmp25, Spink4, Col22a1, Dcaf17, Col1a1, Ints1, Zpr1, Plxna2, Shf, Rpl27, Zfp534, Spsb3, Hcrtr2, Ssr3, Klk11, Oc90, Ckap4, Fam120b, Fbxl3, Ceacam15, Opa1, Xcl1, Krtap10-34,
Eif4g1, Moxd1, Ruvbl2, Taf3, Arap1, Zfp772, Il11, Atp5mj, Crxos, Nsmce4a, Gpc1, Mars1, Eif2ak4, Mrps33, Tnfrsf9, Mybpc1, Arhgef39, Fetub, Lrrc2, Ptpn5, Snorc, Tmem108, Adamts16, Snca, Cryzl2,
Gns, Chek2, Stard6, Abhd16b, Atp13a4, Cdv3, Pon1, Slit2, Rad9b, Or4c99, Kyat3, Lyplal1, Atp2a3, Onecut2, Adprm, Atp11a, Tsc22d2, Gm13271, Gpr183, Dlg2, Depdc5, Ceacam20, Stk33, Zfp488, Gabrr2,
Prpsap1, Prickle2, Dhx32, Atp2a2, Hhat, Adtrp, Brap, Tpr, Pecr, H2-Ab1, Safb, Rgs17, Kif2a, Mrps12, Zfp663, Trex2, Dipk1c, Aatf, Lrrc4b, Dkk1, Or13p4, Urah, Taok3, Gm3667, Prex1,
Nog, Pclo, Rsbn1, Pappa2, Nxph1, Btbd35f24, Or10ak11, Lcn2, Nkx1-2, Ift43, Zfp61, Sel1l, Cyp2b10, Ifnb1, Rasal1, Actrt3, Oas3, Fhad1, Wdr25, Hhipl1, Arpc1b, Pdk1, Kiaa0100, Nudt7, Pnlip,
Zfand2a, Adora3, Cacna1s, Galnt13, Padi4, Specc1l, Cept1, Bicdl1, Csnk1g1, Patl2, Catspere2, Jazf1, Orc6, Poli, Mboat1, Pptc7, Cd109, Cdc20b, Cyria, Sdk1, Sim1, Prkg2, Tectb, Evl, Armc12,
Jph1, Tchp, Bfsp2, Galnt3, Glra1, Gria3, Prr23a2, Adam11, Rdm1, Tex35, Vstm2a, Cenpu, Tasp1, Cspg4b, Fam228a, Pde5a, Inpp5f, Zbtb7c, Alox5ap, Unc13a, Ryk, Aldoc, Psma8, Cyp8b1, Spmap2,
Nhlh1, Chst13, Arrdc1, Svopl, Prss40, Fbxw5, Caskin2, Ggt1, Tm2d3, Arhgap35, Il1rn, Fam209, Fxr2, Baiap3, Tnnc2, Cep104, Tmem237, Ferry3, Klk1b27, Bsnd, Trav13-5, Trim66, Idua, Tbc1d1, Stk11ip,
Ano2, Atg16l2, Ccdc81, Nim1k, Mfrp, Ptprg, Ect2, Adgrf5, Tgfbi, Xrn2, Gtf2h1, Septin4, Ckmt1, Disc1, Cirbp, Ms4a7, Catsperg1, F11r, Frzb, Tle7, Hmx3, Kidins220, Rnmt, Prelid2, Mx1,
Slc17a3, Cplx4, Pdgfra, Mical3, Zfp872, Ccm2l, Nsrp1, Dmrtc1a, Lrrc72, Plcz1, Cdc23, Rbm17, Tnfrsf11b, Dus2, Fnbp1, Nckap1l, Cldn34c1, Il17a, Ipo13, Acot13, Adh1, Trpv4, Cadps2, Cdc25b, Gm28845,
Cul4a, Ighg2b, Chst9, Uhrf1, Arl6, Sik3, 2210418O10Rik, Lgmn, Commd1, Lrp5, Crhr2, Ap2m1, Gm5142, Lefty1, Rhod, Grk4, Amotl1, Slc43a2, Esrrb, Enkd1, Rab27b, Itgb6, Tarm1, Wls, Rbm47,
Tmem9, Cbln1, Fbxw17, Filip1l, 4933427D14Rik, Crls1, Thsd1, Enpep, Tsen2, Zfp57, Ncapd2, Igsf9, Bcl10, Tspan9, Dnah2, Gtf2a1l, Pdxdc1, Celf2, Smim33, Trappc8, Mff, Dusp14, Eepd1, Rmdn3, Cabp1,
Cdca7, Psma7, Cd8b1, Vax2, Mrpl44, Rph3al, Mtcl2, Otof, Erich2, Cd1d1, Pdcd6, Cnpy1, Krt81, Clcc1, Fam25a, Pin1rt1, Phgdh, Simc1, Arhgap25, Trpc7, Yrdc, Tbata, Ufd1, Stk39, Aicda,
Chchd7, Gm20683, Ccdc60, Adamts5, Pou2f1, Selplg, Lactb2, Ext1, 4930553M12Rik, Ptpn20, Gm11444, Slc6a8, Cenpe, Skic8, Kctd15, Fxyd1, Vma22, Gm815, Fry, H3c2, Ripply2, Rhoa, Dido1, Pitpnm2, Qsox2,
Zfp142, Tbx3, 4930432M17Rik, Mpzl1, Ccdc162, Kdm4a, Amz1, Adamtsl2, Nsun7, Pkp4, Reln, Shc4, Morn1, Ccdc62, Dnajc6, Zfp422, Slc18b1, Smim41, Arl1, Svil, Brpf1, Erich6b, Slc7a9, Def8, Gfra3,
Mucl3, Ubn1, Abca8a, Chaf1b, Fastkd1, Smcr8, Six2, Sgsm1, Ms4a1, Spata31e5, St8sia6, Fam53b, Casz1, Clybl, Slc22a14, Klk1b11, Dzank1, Mettl2, Rbak, Elp2, Rhbdd1, Actn3, Masp2, Foxk2, Nus1,
Zfp664, Ucma, Dmxl2, Rab15, Kdm2b, Prss36, Slc30a2, Mia3, Fcrlb, Oit3, Mllt3, Apobec2, Pudp, Fkbp8, Fah, Atp10d, Dnajc17, Rspo2, Col15a1, Abca1, Ift38, Ovgp1, Parg, Rnf157, Styx,
Mtmr3, Tgfa, Sfmbt1, Zap70, Sez6, Prss34, Kirrel2, Rcc1l, Lrrc42, Ptpn13, Rab10, Mrtfb, 2700049A03Rik, Cbfa2t3, Cyp2e1, Pabpc4, Phactr3, Spesp1, Fbxo9, Hk1, Fmnl1, Wwc1, Gkn2, Utp15, Vangl2,
Pdlim1, Fbxo17, Ptpro, Ugt2b36, Nutf2, Tmem271rt, Cdh3, Vmn1r198, Adra1d, Oprm1, Tada2a, Them5, Zfp868, Apoa1, Gsto2, Bin2, Acvr1, Baz1b, Fasl, Arid3c, Arl13a, Prkcb, Usp37, Stbd1, Rnf180,
2610028H24Rik, Abhd16a, H2bc1, Ccr6, Slc23a1, Atp6v1c2, Esr2, Ppl, Paxip1, Pdk4, Olfm3, Slc46a1, Psrc1, Pgrmc2, Lrig1, Tstd1, Ltbp1, Spata18, Flacc1, Ccdc66, Dnaaf8, Cntnap4, 4930556J24Rik, Rnf44, Asrgl1,
Ect2l, Sorcs2, Pcolce2, Dtd1, Rassf8, Col4a3, Myo6, Ryr3, Zscan30, Trappc11, AU040320, Cln6, Cyp7b1, Insr, Psmd3, P2rx6, Fahd1, Trarg1, Slitrk4, Kncn, Gpr17, Eif3j2, Rdh8, Fance, Cstdc2,
Cbln2, Wdr11, Speer2, Sarm1, Plekha7, Plxnc1, Dppa5a, Endov, Zcchc17, Scube1, St8sia3, Epn1, Aftph, Steap4, Cad, Sds, Serpina12, Lclat1, Klrb1b, Triqk, Izumo1r, Amn1, Tefm, Keap1, Dusp22,
Tmem117, Oaz2, Pnliprp1, Capn5, Gpatch2, Kmt5a, Sec24b, Fam161b, Cops5, Sertad2, Vps4a, Fam135a, Npc1l1, Tram2, Psat1, Tmprss11c, Naalad2, Sp100, Slc6a12, Tdrd3, Ggcx, Klrg1, Mindy3, Bhmt2, Gm42906,
Ggnbp1, Pds5b, Tmem252, Zbtb20, Cldn20, Ints10, 9630041A04Rik, Iqcf3, Pik3cg, Slc2a7, Vat1l, Prss46, Pde4b, Abat, Atp11b, Prss54, Syt6, Tuba3a, Plek2, Dnase1l2, Ndfip2, Cpne7, Lgals1, Prss48, Fgf10,
Csmd3, Rad51ap2, Ugt1a6a, Slc25a19, Adcy8, Gnl2, Hoxc4, Uso1, Or55b4, Bclaf3, Chd9, Dpm3, Ak4, Nme7, Gprasp3, Acan, Capns1, Hyal1, Pm20d2, Mb21d2, Sack1a, Rad1, Lbhd1, Lims2, Trim47,
Myh7b, Sdsl, Stra6, Tcf3, Ccpg1, Tnn, Gnb1, Insc, Rag1, Il11ra1, Rps8, Fgfbp1, Nav3, Zfp612, Hormad2, Ulk3, Foxj3, Mus81, Sel1l2, Zdhhc21, Lyz3, Col19a1, Ocel1, Brpf3, Cfap410,
Rapgef3, Exo1, Cyp2ab1, Ttc21a, Plcb1, Ptger3, Ctnna3, Emid1, Zdhhc3, Xpnpep1, Ybx1, Rhox10, Cyp27a1, Oxct2b, Sclt1, Lmcd1, Kbtbd4, Qsox1, Map4, Sugp2, Capn6, Dnajb5, Tcf4, Gramd1a, Nnat,
Duxf4, Prdx6, D3Ertd751e, Tmprss2, Odf2l, Ccl7, Pou4f1, Tktl2, Aasdh, Prkci, Scn3b, Ctnnb1, Gal3st2c, Srrm1, Pip4k2b, Celsr3, Sgk1, Or2c1, Vps45, Nacc2, St18, Bnip3, Mndal, Arhgef16, Moxd2,
Map1lc3b, Pip5k1b, Trps1, Cd6, Hoxa7, Avp, Gatd1, Rhcg, Cbx5, Ncaph, Osbpl9, Pigb, Clspn, B4galt4, Slc45a3, Dock3, Cstdc6, Mtmr7, Krtap6-6, Ppfia2, Uap1, Ankrd34b, Slc16a7, Axl, Rps25,
Top6bl, Gm6034, Tenm2, Kif3a, Tvp23a, Cd80, Lrrc43, Irgm1, Utp23, Tigd2, Unc5c, Syne2, Aloxe3, Ptges, Rusc2, Lrp2bp, Tnrc6c, Ces1f, Rsrc2, Tomm40, Lmo7, Kif6, Irf6, Mymk, Ankrd13d,
Zyg11b, Chrne, Slc43a1, Inpp5d, Rflna, Rexo4, Mc5r, Adam30, Ncmap, Pianp, Cdh15, Cnn3, Phospho1, C1qtnf5, Cdc37l1, Smad4, Haus2, Slc24a2, Zfp462, Traj53, Dguok, Taf9b, Klk4, Vdac1, Csdc2,
Zranb3, Filip1, Dnajc25, T, Slco5a1, Zfr, Zdhhc18, Map3k6, Ighv2-5, Calcoco2, Ptpa, Parp11, Ncf4, Epha4, Suv39h1, Tcaf1, Dpp4, Zfp982, Ttll9, Ghrhr, Msmp, Mfap3, Tmem176a, Sh3rf3, Gykl1,
Tcea3, Pirt, Clec11a, Rgs12
